Compound: Kinome_3196
Species: Homo sapiens
Database: DSigDB
Evidence: kinase inhibitor profiling, Roche panel

Targets (14):
- ABL1 (ABL proto-oncogene 1, non-receptor tyrosine kinase): Ki 10.0 nM
- CLK4 (CDC like kinase 4): Ki 3.98107 nM
- FGFR1 (fibroblast growth factor receptor 1): Ki 5.01187 nM
- FGFR3 (fibroblast growth factor receptor 3): Ki 3.16228 nM
- FYN (FYN proto-oncogene, Src family tyrosine kinase): Ki 10.0 nM
- GSK3B (glycogen synthase kinase 3 beta): Ki 7.94328 nM
- JAK2 (Janus kinase 2): Ki 1.99526 nM
- LRRK2 (leucine rich repeat kinase 2): Ki 10.0 nM
- PRKAA1 (protein kinase AMP-activated catalytic subunit alpha 1): Ki 3.98107 nM
- PTK2 (protein tyrosine kinase 2): Ki 5.01187 nM
- RET (ret proto-oncogene): Ki 7.94328 nM
- ROS1 (ROS proto-oncogene 1, receptor tyrosine kinase): Ki 1.0 nM
- STK3 (serine/threonine kinase 3): Ki 1.58489 nM
- SYK (spleen associated tyrosine kinase): Ki 12.5893 nM
